Relations of Homo sapiens SNUPN in curated interaction databases, through Pathway Commons

SNUPN interacts with BTBD8 (IntAct) [PMID 16169070]; DBN1 (IntAct/BioGRID) [PMID 21900206]; DDX20 (BioGRID) [PMID 12095920]; EGLN1 (BioGRID) [PMID 26186194]; ENO2 (IntAct/BioGRID/HPRD) [PMID 16169070]; FCRLA (BioGRID) [PMID 33961781]; GCNT3 (IntAct/BioGRID) [PMID 21988832]; GNAI1 (BioGRID) [PMID 33961781]; HOTAIR (BioGRID) [PMID 24326307]; HSPA2 (BioGRID) [PMID 33961781]; KPNB1 (IntAct/DIP/BioGRID/HPRD) [PMID 10209022, 12095920, 16572176]; MEX3B (IntAct/BioGRID) [PMID 21900206, 24326307]; MTHFD2 (BioGRID) [PMID 35831314]; PAFAH1B2 (IntAct/HPRD) [PMID 16169070]; PDP1 (IntAct/BioGRID) [PMID 26186194, 28514442, 33961781]; PEX5 (IntAct/BioGRID/HPRD) [PMID 16169070]; PLEC (IntAct/BioGRID) [PMID 30021884]; PPP1R8 (BioGRID) [PMID 26344197]; PRKN (BioGRID) [PMID 35256949]; RAN (IntAct/DIP/BioGRID) [PMID 10209022, 23850451, 35831314]; RNF126 (IntAct/BioGRID) [PMID 21900206]; RNPC3 (BioGRID) [PMID 35271311]; RPL17 (IntAct/HPRD) [PMID 16169070]; SLC33A1 (IntAct/BioGRID) [PMID 26496610]; SMN1 (BioGRID) [PMID 12095920].
SNUPN interacts with SMN2 (BioGRID) [PMID 12095920]; SNRPA1 (IntAct/BioGRID) [PMID 26186194, 28514442, 33961781]; SNRPB (BioGRID) [PMID 12095920, 33961781]; SNRPB2 (BioGRID) [PMID 33961781]; SNRPD1 (BioGRID) [PMID 26186194]; SNRPD3 (BioGRID) [PMID 33961781]; SNRPE (IntAct/BioGRID) [PMID 28514442, 33961781, 35271311]; SNRPF (BioGRID) [PMID 33961781, 35271311]; SNRPG (BioGRID) [PMID 33961781]; SNRPN (IntAct/BioGRID) [PMID 28514442, 33961781]; SNW1 (IntAct/BioGRID) [PMID 20467437]; TNNT3 (IntAct/BioGRID/HPRD) [PMID 16169070]; TOE1 (IntAct/BioGRID) [PMID 26186194, 28514442, 33961781]; USP15 (BioGRID) [PMID 26186194]; XPO1 (IntAct/DIP/BioGRID/HPRD) [PMID 10209022, 19339969, 19339972, 22833565, 23850451, 26673895 and 1 more]; XRCC5 (IntAct/BioGRID) [PMID 26496610]; YEATS4 (IntAct/BioGRID) [PMID 26496610]; ZPR1 (BioGRID) [PMID 12095920].
SNUPN is in a complex with KPNB1 (IntAct) [PMID 9670026, 14681455, 18187419, 26173234]; RAN (CORUM) [PMID 10209022]; XPO1 (CORUM) [PMID 10209022].